Transcription factor: ZNF70 (zinc finger protein 70)
Species: Homo sapiens
Database: TransmiR v3, ChIP-seq

Level 1: binding at a predicted promoter (17):
hsa-mir-7847 hsa-mir-3198-2 hsa-mir-614 hsa-mir-2681 hsa-mir-670 hsa-mir-4705 hsa-mir-5003 hsa-mir-1290 hsa-mir-922 hsa-mir-3927 hsa-mir-3130-2 hsa-mir-129-2 hsa-mir-3162 hsa-mir-12136 hsa-mir-4695 hsa-mir-330 hsa-mir-3183

Level 2: binding at a promoter supported by high-throughput data (4):
hsa-mir-4781, hsa-mir-612, hsa-mir-6740, hsa-mir-4720
